# ONECUT2 (one cut homeobox 2)

Organism: Homo sapiens
Source: ChEA3 tissue library, lung
Content: genes co-expressed with the factor in samples of this tissue

Co-expressed genes (300):
ST8SIA3 KCNH8 PEX5L STXBP5L FBLL1 B3GALT5 ST18 SYT4 SEPTIN3 TMEM207 MYBPC1 MTND4P19 SOWAHA CLVS2 VWA5B2 CYP2C58P ADCY1 VN1R11P BRSK2 KIF1A FER1L6 CELSR3 ADAM22 HEPACAM2 TAGLN3
SCG3 NXPH1 DPYSL5 GHRH PGBD5 KIF5C CLSTN2 MAPK4 POU3F2 KLHL1 GPRC5B CYP2C19 RP11-618I10.1 SV2B DDC INA RP11-718L23.1 KCNH7 MAGEC1 RAB39A UGT2A2 RP11-690D19.4 SRSF1P1 RETNLB TLX3
TCAP SCGB1D2 PPFIA2 CTD-2134P3.2 NMUR2 ELAVL4 LINGO2 PPM1E MNX1 RIMBP2 RP11-272M24.2 MAGEB1 TMEM178B BSN LGALS14 INSM1 UNC13A ST8SIA5 ATP6V0CP2 RNF182 TMEM74 DCX RP11-400G3.5 XKR7 GRB7
PROX1 KRT223P AKAIN1 KCNA1 KCNMB2 HOXA10 CAMK2N2 PSMD3 AMBN STARD3 TMEM151B ACTL6B FOXN4 CDK5R2 DNAJC6 OR7E14P PRL CBFA2T2 PODXL2 UGT2A1 NOL4 DLX5 KCNH5 ZIC2 MROH3P
CSRNP3 CRMP1 RP11-306K13.1 TMEM121B GRIA2 SH3GL2 RASSF6 MYO3A ERBB2 TTBK1 SCN3A RP11-278L15.6 CCDC92B VENTXP5 FZD3 STMN2 TRBV23OR9-2 UNC79 SNAP25 CSN3 MAPK8IP2 MIEN1 USP41P EPS8L3 GDF1
SCAMP5 KCNC1 DCLK1 ADD2 WNK2 CYP2C18 KCTD16 HCN3 LGALS4 CHRNB2 NMNAT2 KIF5A NR1I2 CACNA1B GSK3B ZIC3 CTB-60B18.6 RP11-419C19.1 CADPS PGAP3 ORMDL3 CELF3 TUBB2B SLCO5A1 NCAM1
LONRF2 KCNB2 SMIM45 HES6 RP11-655G22.2 GRIP1 POF1B RP3-403A15.5 MYEF2 CCKBR CYP2C9 CGB3 ASCL1 SCN8A TGIF2LX MAP1B SLC13A3 CCP110 TMEM198 CACNG6 UGT2B15 SNAP91 BAIAP2L2 CENPV C1QL3
TNFRSF11A NRXN1 PMEPA1 GPR12 MUC17 PCSK1N RMI2 GRM2 GREB1L CGB5 KHDRBS3 TRIM36 TPGS2 HOXD13 SLIT1 TPD52 BEX1 HOXD10 PKIB ILDR2 TMEM179 CHDH DRD2 MARCKSL1 MINAR1
RP11-385J1.3 STMN3 MOB1AP1 RP11-656G20.1 KCNH2 ANKRD18B RP11-22C8.1 CNTNAP2 TFDP1 PADI1 UNC5A CACNA2D1 VN1R12P DLGAP3 OGDHL RBFOX1 TRIM67 TOPBP1 KLHL23 CHD7 TRIM9 GPRIN1 SRRM3 TMEM184A XPO5
DSCAML1 PLS1 BCL7A ZIC5 PRKCG IMPG1 EPHA7 RP11-400G3.3 COL22A1 RPL19 CARMIL3 MEGF11 SCRT1 GSX2 MAPT SEH1L NALF2 ANKRD13B MTCL3 RECQL4 CRACD CBX5 GAS2L3 KIAA1549 KSR2
RALYL WSCD1 UBE2QL1 SYT13 POLE NRG3 PDIA2 ANXA10 HCN4 SCN2A NKAIN2 EMX1 IGHVII-44-2 PLEKHA6 SLC18A1 B4GALNT4 RGS8 BNIP5 UGT1A1 HS6ST3 CDKN2A SACK1F RPRD1A DBNDD1 DGKI
THEM6 SYP LRRC66 PRR36 ATP1A3 MTND4P20 GABRP ZBTB12 LRRC14B SHISA7 DLX1 IGHVIV-44-1 CSMD3 CDT1 GSDMB SCGN BRSK1 GTSF1 RTN4R POU4F1 RIMS3 HDAC2 RIMS2 CDH22 EIF3C
